Organism: Xenopus tropicalis
Source: Gene Ontology annotations
Aspect: cellular component
Evidence codes: IBA biological aspect of ancestor; IEA electronic annotation

Genes annotated directly: located in, IEA (11):
- ank1 (ankyrin 1)
- casq1 (calsequestrin 1)
- casq2 (calsequestrin 2)
- comp (cartilage oligomeric matrix protein)
- mtmr12 (myotubularin related protein 12)
- slc30a7 (solute carrier family 30 (zinc transporter), member 7)
- thbs1 (thrombospondin 1)
- thbs2 (thrombospondin 2)
- thbs3 (thrombospondin 3)
- thbs4 (thrombospondin 4)
- trdn (triadin)

Genes annotated directly: is active in, IBA (10):
- akap6 (A-kinase anchoring protein 6)
- hax1 (HCLS1 associated protein X-1)
- itpr1 (inositol 1,4,5-trisphosphate receptor type 1)
- itpr2 (inositol 1,4,5-trisphosphate receptor, type 2)
- itpr3 (inositol 1,4,5-trisphosphate receptor, type 3)
- jph1 (junctophilin 1)
- jph2 (junctophilin 2)
- pln (phospholamban)
- ryr1 (ryanodine receptor 1 (skeletal))
- ryr3 (ryanodine receptor 3)

Further genes annotated to more specific terms (15):
atp2a1, atp2a2, atp2a3, calr, calr3, calu, fkbp1a, fkbp1b, hsp90b1, klhl41, reep5, rtn2, srl, tmem38a, tmem38b

GO term: sarcoplasmic reticulum
A fine reticular network of membrane-limited elements that pervades the sarcoplasm of a muscle cell; continuous over large portions of the cell and with the nuclear envelope; that part of the endoplasmic reticulum specialized for calcium release, uptake and storage.
Identifier: GO:0016529
Parent terms: is a endoplasmic reticulum; part of sarcoplasm
Child terms with annotated genes: terminal cisterna (1); sarcoplasmic reticulum membrane (17); sarcoplasmic reticulum lumen (7)
